cell division site
Danio rerio, Gene Ontology annotations

The eventual plane of cell division (also known as cell cleavage or cytokinesis) in a dividing cell. In Eukaryotes, the cleavage apparatus, composed of septin structures and the actomyosin contractile ring, forms along this plane, and the mitotic, or meiotic, spindle is aligned perpendicular to the division plane. In bacteria, the cell division site is generally located at mid-cell and is the site at which the cytoskeletal structure, the Z-ring, assembles.

Identifier: GO:0032153
Synonyms: cell division plane
Parent terms: is a cellular anatomical structure
Child terms with annotated genes: actomyosin contractile ring (3); cleavage furrow (29)
Aspect: cellular component
Evidence codes: IBA biological aspect of ancestor

Genes annotated directly: is active in, IBA (14):
septin3, si:dkey-88n24.11, septin6, septin2, septin9b, septin5b, septin8b, septin12, zgc:63587, septin15, septin8a, si:ch73-170d6.2, si:ch211-282j17.13, si:ch211-285c6.1

Further genes annotated to more specific terms (29):
plcd3a, rab11fip4a, rab11fip4b, pkn1a, pkn1b, cep55l, pkn2a, septin7b, pkn3, kif23, ankrd45, spire1a, rab11fip3, rtkna, pstpip1a, fsd1, rhoac, ppp1cc, ssh1b, mastl, hmcn1, ssh1a, pkn2b, si:ch211-203d1.3, rab21,
rtknb, stambpa, buc, anln
